GO term: regulation of dendritic cell differentiation
Species: Mus musculus
Database: Gene Ontology annotations
Description: Any process that modulates the frequency, rate or extent of dendritic cell differentiation.
Identifier: GO:2001198
Parent terms: is a regulation of leukocyte differentiation
Regulates: regulates dendritic cell differentiation
Child terms with annotated genes: negative regulation of dendritic cell differentiation (4); positive regulation of dendritic cell differentiation (4)
Aspect: biological process
Evidence codes: IGI genetic interaction

Genes annotated directly (1):
- Cebpb (CCAAT/enhancer binding protein beta): involved in, IGI with RNAcentral:URS00000B7E30_10090 (occurs in bone marrow) PMID:26526992

Further genes annotated to more specific terms (7):
Ager, Tmem176b, Zbtb46, Cd40lg, Hmgb1, Clec12a, Tmem176a
